Organism: Mus musculus
Source: TFLink, small-scale evidence

Targets (2):
- Alx1 (ALX homeobox 1): inferred by curator [TRRUST]; PMID 29087512, 20627960
- Pax6 (paired box 6): inferred by curator [TRRUST]; PMID 15294144, 29087512

Transcription factor: Emx2 (empty spiracles homeobox 2)
